phototransduction
Rattus norvegicus, Gene Ontology annotations

The sequence of reactions within a cell required to convert absorbed photons into a molecular signal.

Identifier: GO:0007602
Parent terms: is a signal transduction; is a detection of light stimulus
Child terms with annotated genes: phototransduction, visible light (13); phototransduction, UV (1); red, far-red light phototransduction (1); G protein-coupled opsin signaling pathway (10)
Aspect: biological process
Evidence codes: IBA biological aspect of ancestor; IDA direct assay; IEA electronic annotation; ISO sequence orthology; NAS non-traceable author statement

Genes annotated directly (10):
- Opn1mw (opsin 1, medium wave sensitive): involved in, IEA; IBA
- Opn1sw (opsin 1, short wave sensitive): involved in, IEA; IBA
- Rho (rhodopsin): acts upstream of or within, ISO | involved in, IEA; IBA
- Slc24a4 (solute carrier family 24 member 4): acts upstream of, ISO
- Slc24a2 (solute carrier family 24 member 2): acts upstream of, ISO
- Opn4 (opsin 4): involved in, IDA PMID:11834834; IBA; IEA; ISO
- Cabp4 (calcium binding protein 4): acts upstream of or within, ISO | involved in, IBA
- Opn5 (opsin 5): involved in, IBA; ISO
- Plcb4 (phospholipase C, beta 4): involved in, NAS PMID:7688223
- Rgr (retinal G protein coupled receptor): involved in, IEA; IBA

Genes annotated directly: acts upstream of or within, ISO | involved in, IEA (4):
- Guca1b (guanylate cyclase activator 1B)
- Gnat1 (G protein subunit alpha transducin 1)
- Gnat2 (G protein subunit alpha transducin 2)
- Guca1a (guanylate cyclase activator 1A)

Genes annotated directly: involved in, IBA (4):
Opn3, Cabp1, Gpr52, Gpr88

Genes annotated directly: acts upstream of or within, ISO (6):
Arrb1, Rcvrn, Asic2, Lrit1, Cngb1, Gngt1

Further genes annotated to more specific terms (8):
- Grk1 (G protein-coupled receptor kinase 1)
- Rgs9 (regulator of G-protein signaling 9)
- Aipl1 (AIP like 1 HSP90 co-chaperone)
- Chrm1 (cholinergic receptor, muscarinic 1)
- Gnat3 (G protein subunit alpha transducin 3)
- Pcp2 (Purkinje cell protein 2)
- Pde6c (phosphodiesterase 6C)
- Gnb3 (G protein subunit beta 3)
